Transcription factor: HSFY1 (heat shock transcription factor Y-linked 1)
Species: Homo sapiens
Database: ChEA3 tissue library, other lower GI
Content: genes co-expressed with the factor in samples of this tissue

Co-expressed genes (300):
AC017083.2, RP11-525E9.1, RPL36AP21, RP11-1396O13.22, PRR30, AC127383.1, RP11-17M15.4, ASS1P4, MRRFP1, IMP3P1, OR5AP2, OR2AH1P, RPL7P10, OR10J2P, OR5C1, RP11-283C24.2, EIF4E2P2, RP11-1134I14.6, OSBPL9P1, RP11-567B20.2, OR8G2P, RP11-483E23.2, OR7E53P, RP11-541E12.1, RP13-347D8.1,
NPM1P45, KRTAP10-1, HELT, CH17-39B16.2, CYMP, PSMC1P11, KRT18P55, OR7E86P, DUXAP3, RP11-1007J8.1, UBL5P2, DYNLT3P2, RP11-295B17.6, FGFR3P6, SLC6A3, RP11-47F1.1, AC011742.3, IL13, RP11-108B14.4, AC231657.1, HSPE1P14, RP11-323A7.1, SNRPEP6, SAGE1, IMPDH1P6,
VCX, RP3-521E19.3, KB-1517D11.2, CD8B2, FRG2KP, AC006987.6, RPL7AP3, RP11-144C15.2, THAP12P3, ZNF847P, VDAC2P1, AC006195.2, OR10G7, PRAMEF20, LL0XNC01-116E7.5, HMGB3P7, RP11-358D17.1, SLC4A1, NDUFA5P2, SLC9A4, VN1R53P, OR1X5P, RP11-236P24.1, PRORY, CTAGE12P,
RP11-700F16.2, LETM1P2, RP11-468O2.1, RP1-13D10.2, PPIAP17, AC074121.4, AC015977.5, RP11-347J14.4, RTN3P1, CYP2T3P, RP11-146E13.5, RP11-306K13.1, ENPP7P11, NEFMP1, RP11-744H18.1, RP11-973N13.2, RP11-203F10.1, CRYGC, AC011515.2, MAPRE1P1, LYPLA1P1, HMGB1P25, NACAP6, RP11-815I22.1, HSPA8P9,
RPL35AP15, CTD-3131K8.1, RP11-262D11.2, CTD-2587H24.1, AC004066.2, CTAGE13P, AK2P2, SOD1P3, LYLDT1, HINT1P1, RPL23AP12, CTB-50L17.2, NEUROG2, KRT8P32, RP11-385M4.2, AC090602.2, ENSAP2, CCR12P, RP11-63E16.1, RP11-240E2.2, MRPL51P2, RP11-1072N2.2, FOXO1B, PKD2L1, RPL7P12,
ALDOAP1, RPS17P13, PSMC1P3, FOXD4L3, MMD2, AC007386.3, RP11-1053O12.1, RP11-227D13.2, AC016724.6, PROZ, NIFKP1, HMGB1P13, ATP5F1AP1, SPATA31A7, RP11-398A8.1, AC073621.2, EIF1P1, SPDYE14, AC090286.2, FEZF1, FOXB2, KRT8P5, KRTAP10-2, KRT8P30, KRT18P68,
RP11-382A20.1, RP11-172C16.4, CBY3, NPIPA2, RP11-778J16.2, CCT6P2, HNRNPA1P64, TACC1P1, RPS12P20, RP11-731J8.1, B3GAT3P1, RP1-102G20.2, RPS3P7, CNN2P9, EIF4BP9, RP11-1036F1.1, AC069213.4, BORCS7-ASMT, RP11-26H16.1, CTD-2036J7.1, RP1-232L22__B.1, SDAD1P2, PMEL, HNRNPA1P14, RP11-781E19.1,
MRPS17P1, OASL, DPRXP5, TRO, RP11-402L1.12, ZAN, CYP26C1, RP13-36G14.3, KHDC1L, RP11-213G2.5, SETP11, TSSK1A, CTC-470C15.1, RP11-481E4.1, AC013439.4, CCT8L1P, SLC15A5, RPL21P122, SNRPD2P1, CPSF4L, RP13-346H10.2, PLA2G4B, RP11-350O14.18, ODAD2P1, SNX5P1,
RP11-12A20.10, RP11-357G3.2, TECRP1, RP11-602M11.4, RP11-613E4.4, RP11-525G12.1, RP11-498D10.8, RP11-760D2.13, C4orf36, EEF1A1P36, GNL2P1, DDX4, HBZP1, RPL22P11, NFS1, CLPSL2, MYL12BP2, RP11-8L18.3, BIN2P1, MBD3L1, CTBP2P5, CTBP2P7, ORC4, RP13-15M17.1, HNRNPA1P38,
SPMIP5, RP11-632K20.6, CTA-331F8.1, KRT8P14, RP4-800M22.4, MEPE, RPA4, ECEL1P1, GNRHR2, FAM204CP, ALOXE3, LRRD1, RPL21P3, INGX, SERBP1P3, RP11-763B22.7, POU6F2, GAPDHP21, RP11-989E6.13, ACTR3P3, RP11-111F5.6, ANKRD13D, GSC, TBR1, SLC22A10,
ZNF554, XAGE5, SPACA3, KRT8P18, RIMKLA, PPIAP19, RP11-48O20.5, AC016734.2, RGPD4, KCNMB1, NCR3, KCNF1, KRT18P6, PLEKHH3, AC006355.3, CD24P4, PDCD1, KMT5C, MAP3K15, RP4-583P15.15, COLQ, SPDYE17, CTD-2545M3.6, TIMM8AP1, MTND5P14,
SPC25, RP11-250H24.6, HMGB3P10, RP11-10G12.2, CYP4F8, FAM90A17, VSTM1, CBX3P3, RP11-501C14.9, RP11-334E6.2, KRT8P9, KRT18P5, MTND4P30, TRIM16L, RP11-736N17.11, FTLP6, CH17-125A10.1, WASH7P, TUBAP1, MTND2P9, MED15P9, HNRNPA1P55, HMGA1P1, NDUFB8P2, PMS2P10
